Gene list: PMC6612641-ACEL-18-e12970-s012.xlsx-GO IPA lists-GRP2 Genes ROS Opposite AGE ROS1
Species: Homo sapiens
Database: Enrichr library Rummagene kinases
Study: PMC6612641
Set type: gene sets mined from supplementary tables of open-access papers
Resource: https://rummagene.com/

Genes (18):
ATP1B4 ATP7B BLOC1S2 BNIP1 CBFA2T2 CCDC18 HNRNPM HUWE1 MAMSTR OST4 PARP16 PSEN2 RASSF8 RPRD2 TANK TATDN1 USE1 VSNL1
